Familial hyperaldosteronism type IV
Homo sapiens, Orphanet rare diseases and associated genes

A rare familial hyperaldosteronism characterized by elevated aldosterone levels and low plasma renin activity, early-onset hypertension, and hypokalemia. Developmental delay, learning disabilities, behavioral abnormalities, and attention deficit disorder are observed in some patients.

Identifier: ORPHA:642671
Parent terms: is a Familial hyperaldosteronism

Associated genes (1):
- CACNA1H (calcium voltage-gated channel subunit alpha1 H): disease-causing germline mutation(s) (gain of function), PMID:27729216 PMID:25907736
